CDCA3
Homo sapiens, miEAA, miRTarBase mature

microRNAs (23):
hsa-miR-1226-3p, hsa-miR-320a-3p, hsa-miR-6733-5p, hsa-miR-26b-5p, hsa-miR-3154, hsa-miR-144-5p, hsa-miR-6739-5p, hsa-miR-188-5p, hsa-miR-3153, hsa-miR-4292, hsa-miR-4668-5p, hsa-miR-3179, hsa-let-7e-5p, hsa-miR-6791-5p, hsa-miR-6782-5p, hsa-miR-5004-5p, hsa-miR-204-3p, hsa-miR-1197, hsa-miR-3936, hsa-miR-4308, hsa-miR-4646-5p, hsa-miR-6866-3p, hsa-miR-4733-3p
